Organism: Homo sapiens
Source: miEAA, NPInter mature

microRNAs (5):
- hsa-miR-1249-3p
- hsa-miR-3139
- hsa-miR-490-3p
- hsa-miR-28-3p
- hsa-miR-708-3p

microRNA set: MRPS24
